SF172-central nervous system
Homo sapiens, Enrichr library Achilles fitness

Set type: genes whose shRNA knockdown changes the fitness of a cancer cell line more than in other lines
Resource: http://www.broadinstitute.org/achilles

Fitness increased (114):
- AADAC (arylacetamide deacetylase)
- AASDHPPT (aminoadipate-semialdehyde dehydrogenase-phosphopantetheinyl transferase)
- ABCB5 (ATP binding cassette subfamily B member 5)
- ACAT1 (acetyl-CoA acetyltransferase 1)
- ADGRF1 (adhesion G protein-coupled receptor F1)
- ADGRG6 (adhesion G protein-coupled receptor G6)
- ADI1 (acireductone dioxygenase 1)
- AFF4 (ALF transcription elongation factor 4)
- AGPAT3 (1-acylglycerol-3-phosphate O-acyltransferase 3)
- AK2 (adenylate kinase 2)
- ARG1 (arginase 1)
- B4GALT7 (beta-1,4-galactosyltransferase 7)
- BCHE (butyrylcholinesterase)
- BHLHE22 (basic helix-loop-helix family member e22)
- BLOC1S5-TXNDC5 (BLOC1S5-TXNDC5 readthrough (NMD candidate))
- BMPR2 (bone morphogenetic protein receptor type 2)
- C1QTNF5 (C1q and TNF related 5)
- C5 (complement C5)
- CAB39 (calcium binding protein 39)
- CABP1 (calcium binding protein 1)
- CHRFAM7A (CHRNA7 (exons 5-10) and FAM7A (exons A-E) fusion)
- CHRNB2 (cholinergic receptor nicotinic beta 2 subunit)
- CLXN (calaxin)
- CPA4 (carboxypeptidase A4)
- CYBA (cytochrome b-245 alpha chain)
- DDX19B (DEAD-box helicase 19B)
- DECR1 (2,4-dienoyl-CoA reductase 1)
- DMAC2L (distal membrane arm assembly component 2 like)
- DTD2 (D-aminoacyl-tRNA deacylase 2)
- EDAR (ectodysplasin A receptor)
- EDN1 (endothelin 1)
- EPCAM (epithelial cell adhesion molecule)
- EPHB1 (EPH receptor B1)
- ERP29 (endoplasmic reticulum protein 29)
- EYS (EGF-like photoreceptor maintenance factor)
- FAF2 (Fas associated factor family member 2)
- GIT2 (GIT ArfGAP 2)
- GLP2R (glucagon like peptide 2 receptor)
- GMDS (GDP-mannose 4,6-dehydratase)
- GPM6B (glycoprotein M6B)
- HEY2 (hes related family bHLH transcription factor with YRPW motif 2)
- HNRNPH3 (heterogeneous nuclear ribonucleoprotein H3)
- HPS6 (HPS6 biogenesis of lysosomal organelles complex 2 subunit 3)
- IDH3B (isocitrate dehydrogenase (NAD(+)) 3 non-catalytic subunit beta)
- IKBKB (inhibitor of nuclear factor kappa B kinase subunit beta)
- IL12RB1 (interleukin 12 receptor subunit beta 1)
- ITGA6 (integrin subunit alpha 6)
- KCMF1 (potassium channel modulatory factor 1)
- KPNA3 (karyopherin subunit alpha 3)
- LILRA3 (leukocyte immunoglobulin like receptor A3)
- LZIC (leucine zipper and CTNNBIP1 domain containing)
- MAP3K15 (mitogen-activated protein kinase kinase kinase 15)
- MBL2 (mannose binding lectin 2)
- MBOAT7 (membrane bound acylglycerophosphatidylinositol O-acyltransferase MBOAT7)
- MC3R (melanocortin 3 receptor)
- MCHR1 (melanin concentrating hormone receptor 1)
- MCTS1 (MCTS1 re-initiation and release factor)
- MDK (midkine)
- MFRP (membrane frizzled-related protein)
- MGAT1 (alpha-1,3-mannosyl-glycoprotein 2-beta-N-acetylglucosaminyltransferase)
- MITF (melanocyte inducing transcription factor)
- MYCN (MYCN proto-oncogene, bHLH transcription factor)
- NES (nestin)
- NF1 (neurofibromin 1)
- NLRP3 (NLR family pyrin domain containing 3)
- NR4A3 (nuclear receptor subfamily 4 group A member 3)
- NR5A1 (nuclear receptor subfamily 5 group A member 1)
- OIP5 (Opa interacting protein 5)
- PA2G4 (proliferation-associated 2G4)
- PCDHB4 (protocadherin beta 4)
- PGM3 (phosphoglucomutase 3)
- PLPP1 (phospholipid phosphatase 1)
- PLSCR4 (phospholipid scramblase 4)
- PLXNC1 (plexin C1)
- PNLIPRP1 (pancreatic lipase related protein 1)
- POC1A (POC1 centriolar protein A)
- POLR3G (RNA polymerase III subunit G)
- PPM1D (protein phosphatase, Mg2+/Mn2+ dependent 1D)
- PSME1 (proteasome activator subunit 1)
- PTBP3 (polypyrimidine tract binding protein 3)
- PTGR2 (prostaglandin reductase 2)
- RAB11A (RAB11A, member RAS oncogene family)
- RAB31 (RAB31, member RAS oncogene family)
- RGL4 (ral guanine nucleotide dissociation stimulator like 4)
- ROCK1 (Rho associated coiled-coil containing protein kinase 1)
- RSAD1 (radical S-adenosyl methionine domain containing 1)
- SCO2 (synthesis of cytochrome C oxidase 2)
- SENP8 (SUMO peptidase family member, NEDD8 specific)
- SERPINA4 (serpin family A member 4)
- SFXN1 (sideroflexin 1)
- SIRT4 (sirtuin 4)
- SLC1A5 (solute carrier family 1 member 5)
- SLC25A40 (solute carrier family 25 member 40)
- SLC26A6 (solute carrier family 26 member 6)
- SPTAN1 (spectrin alpha, non-erythrocytic 1)
- SUB1 (SUB1 regulator of transcription)
- SYT4 (synaptotagmin 4)
- TDRD9 (tudor domain containing 9)
- TM9SF3 (transmembrane 9 superfamily member 3)
- TMOD4 (tropomodulin 4)
- TNFAIP8 (TNF alpha induced protein 8)
- TRIM17 (tripartite motif containing 17)
- TRIM24 (tripartite motif containing 24)
- TRNT1 (tRNA nucleotidyl transferase 1)
- TXNDC5 (thioredoxin domain containing 5)
- USP9X (ubiquitin specific peptidase 9 X-linked)
- VN1R5 (vomeronasal 1 receptor 5 (gene/pseudogene))
- XYLB (xylulokinase)
- ZNF257 (zinc finger protein 257)
- ZNF333 (zinc finger protein 333)
- ZNF560 (zinc finger protein 560)
- ZNF680 (zinc finger protein 680)
- ZNF792 (zinc finger protein 792)
- ZSCAN5A (zinc finger and SCAN domain containing 5A)

Fitness decreased (354):
CARS1, LSM3, DGKE, CCNK, NAIP, ATAD3C, GPR143, FXN, BOLA3-DT, FASN, AP1S3, RAC1, PIGX, HEXD-IT1, NAA10, ELL, LOC440700, MAD2L1, ZFP14, DTWD2, UBA1, HNRNPM, LOC100506499, PRR11, SRRM1,
RUBCN, METAP2, HNRNPK, PSMA4, TIMM50, EEF2, DDX21, NACA2, NSF, L1TD1, EIF2S2, PSMB7, ELMOD1, NUCKS1, LOC100294362, OGFR, CDC40, SLU7, RPN1, ZNF829, LOC100129518, ZNF561, UTP23, DHX33, RAB3B,
SLC14A1, CYC1, PSMB1, GTPBP4, EIF3I, RAB36, ASNS, WNK1, CASP8AP2, RPS10-NUDT3, PPM1B, RBM26-AS1, LINC00102, PMF1, MCOLN2, STON2, PTPN14, DDX18, ENTPD2, PPP1R12A, ARF1, RPS6, SCIN, MED12, CHRNA5,
SF3A2, RHEB, SMC1A, ATP5F1C, LOC283299, GPN3, PTPN1, COPA, SLC39A7, RUNDC1, ZNF204P, ABRAXAS1, RFPL1S, SULT1C4, FAU, RARS1, COPE, FDPSP2, VPS11, TXNL4A, POLR2K, PRPF38A, DHX37, ADGRE2, GGT3P,
EFTUD2, ZG16, ABCB7, SYT13, PTCD1, GTF2H5, LRRC2, TIPE3, EBNA1BP2, SRSF1, RPP38, MICOS10, PRKCI, COPB2, IPO9, MCMDC2, CA5B, IQCC, SLC25A12, BUB1B, LOC100131257, AP3M1, DMC1, PAFAH1B1, ZFP90,
PDE7A, OGT, ADORA2A-AS1, GGT1, WDR18, MTOR, ZNF44, LOC440704, LOC285819, TIGAR, RPS10, EIF4E, C6orf132, LOC100507079, EXOSC9, DARS1, DDX51, EPCIP, HMGCS2, USPL1, KLHL27, DHPS, DNAJA3, COX6B1, PXMP4,
H2BW2, SMARCB1, CDC42, PSMD7, NCBP2, MRI1, RPA2, BEND2, PRXL2A, ATCAY, SRP19, ATF4, EXOSC1, CAMKK2, NAA15, TRAF3IP2, PSMC4, SRGAP3, RAB29, SEPTIN14, TRMT9B, ARL16, VARS1, GRM6, POLR2C,
SSRP1, SAFB, POLR2G, FAM177A1, URI1, ERCC2, EGLN1, MMP15, EIF4A3, CWC22, PCBP1, H2AC20, PDE6A, HSPD1, EIF4A1, DCAF16, POLR2E, COQ10B, AGAP3, KRR1, AGO4, RAB27A, CCT6A, PLIN3, TCTN1,
HACD3, UTP4, ERLIN2, RRAGC, QPRT, VCP, RIPK1, POLR2B, CEACAM22P, LOC256880, C1orf167, PSMB3, GCLM, NUP93, ARSD, PARVA, SNRPD2, PSMB5, SNRPB, FBXW4P1, SPN, ZBTB8A, ZNF137P, SUPT6H, DDB1,
TOMM40, HAUS1, TTPA, ACACA, PPFIA1, YARS2, NEDD8, ATP5MF-PTCD1, RBBP5, ARPC2, NIFK, GRB2, LARGE2, GPS1, DNAJB13, PSMD8, SLC30A8, ZNF655, ARHGEF39, RPS12, TUBGCP4, UGGT1, LOC729732, PHC3, TUBG1,
ACLY, WDR82, SRSF10, INE2, NAT10, TP73, PRSS30P, COA8, PPARD, PRPF8, PPP1CB, TIPE1, PRPF18, BTN2A3P, CHDH, RPL34, POLR2F, POLR1B, RPAP1, PDP2, GNB4, ORAI2, LSM4, EGFEM1P, TAF10,
NAA16, RPS15, ZNF136, MYBBP1A, TSIX, ACTB, NPTN, LSM2, NUP205, GAREM2, SNW1, LLPH, POLR2D, ANXA8, LOC389834, SRBD1, CNKSR2, ZHX3, CCDC198, SLC5A11, SSB, TPST2, XIST, FAM20A, PABIR3,
YAP1, EXOSC8, AKR1B10, TIMM8A, ARF5, POLR2A, ARAP3, LOC442028, MECR, LONP1, CYP20A1, DDX52, WARS1, RUVBL1, ALDH3B1, SNRPD1, PHAX, ALG12, NOP16, PAK1IP1, CLNS1A, HSCB, LARS1, EIF2B3, ATP6V1B2,
TNFRSF9, LIN28A, TCOF1, RPP40, NDUFAF1, SF3B1, UTP14C, C2orf15, MED19, PLRG1, PSMD12, ZNF440, SNRPF, ZNF252P, ANKRD20A9P, SF3B3, KIF1C, TEAD1, PSMC5, ABHD17A, CAPZB, RTL10, MYCBP2, RPS25, SGSM1,
SRSF7, HUNK, OR52W1, ATP2A2
